hepatocellular carcinoma
Drosophila melanogaster, Alliance of Genome Resources disease annotations

A liver carcinoma that has material basis in undifferentiated hepatocytes and located in the liver.

Identifier: DOID:684
Synonyms: adult liver cancer; adult liver cancers; HCC; hepatocellular cancer; hepatocellular cancers; hepatocellular carcinomas
Parent terms: is a adenocarcinoma; is a liver carcinoma
Child terms with annotated genes: Ruijs-Aalfs syndrome (1); fibrolamellar carcinoma (12); hepatocellular clear cell carcinoma (1); aflatoxins-related hepatocellular carcinoma (6)
Evidence codes: IEA electronic annotation

Associated genes (332):
- 14-3-3zeta: marker via orthology, IEA based on YWHAZ (Hsa)
- Acer: implicated via orthology, IEA based on ACE (Hsa)
- Ak3: marker via orthology, IEA based on AK3 (Hsa)
- Akr1B: marker via orthology, IEA based on AKR1B1 (Hsa), Akr1b1 (Rno)
- Akt: marker via orthology, IEA based on AKT1 (Hsa); IEA based on Akt1 (Rno), Akt2 (Rno)
- Ald1: marker via orthology, IEA based on Aldoc (Rno)
- Ald2: marker via orthology, IEA based on Aldoc (Rno)
- Aldh: implicated via orthology, IEA based on ALDH2 (Hsa) | marker via orthology, IEA based on ALDH2 (Hsa)
- Aldh7A1: marker via orthology, IEA based on ALDH7A1 (Hsa)
- alpha-Est3: marker via orthology, IEA based on CES1 (Hsa)
- alpha-Est4: marker via orthology, IEA based on CES1 (Hsa)
- alpha-Est5: marker via orthology, IEA based on CES1 (Hsa)
- Ance: implicated via orthology, IEA based on ACE (Hsa)
- Ance-2 (Ance-2): implicated via orthology, IEA based on ACE (Hsa)
- Ance-3: implicated via orthology, IEA based on ACE (Hsa)
- Ance-4: implicated via orthology, IEA based on ACE (Hsa)
- Ance-5: implicated via orthology, IEA based on ACE (Hsa)
- AnxB10: marker via orthology, IEA based on ANXA10 (Hsa)
- Apc: implicated via orthology, IEA based on APC (Hsa), Apc (Mmu)
- Apc2: implicated via orthology, IEA based on APC (Hsa), Apc (Mmu)
- Aprt: marker via orthology, IEA based on Aprt (Rno)
- arg: marker via orthology, IEA based on ARG1 (Hsa) | implicated via orthology, IEA based on ARG1 (Hsa)
- Argl: marker via orthology, IEA based on ASL (Hsa)
- arm: implicated via orthology, IEA based on CTNNB1 (Hsa)
- Arr1: marker via orthology, IEA based on Arrb2 (Rno)
- Arr2: marker via orthology, IEA based on Arrb2 (Rno)
- Art4: marker via orthology, IEA based on Carm1 (Rno)
- AsnS: marker via orthology, IEA based on Asns (Rno)
- asp: marker via orthology, IEA based on ASPM (Hsa)
- Ass (Argininosuccinate synthase): marker via orthology, IEA based on ASS1 (Hsa) | implicated via orthology, IEA based on ASS1 (Hsa)
- Atg101: marker via orthology, IEA based on ATG101 (Hsa)
- Atg6: implicated via orthology, IEA based on becn1 (Dre)
- ATP7: implicated via orthology, IEA based on Atp7b (Rno)
- ATPsynB: marker via orthology, IEA based on ATP5PB (Hsa)
- Axn: marker via orthology, IEA based on AXIN2 (Hsa); IEA based on AXIN1 (Hsa) | implicated via orthology, IEA based on AXIN1 (Hsa)
- baf: marker via orthology, IEA based on BANF1 (Hsa), Banf1 (Rno)
- Bap170: marker via orthology, IEA based on ARID2 (Hsa) | implicated via orthology, IEA based on ARID2 (Hsa)
- bel: marker via orthology, IEA based on DDX3X (Hsa)
- Bgb: marker via orthology, IEA based on CBFB (Hsa)
- Bhmt: marker via orthology, IEA based on BHMT2 (Hsa); IEA based on BHMT (Hsa)
- bi: marker via orthology, IEA based on TBX3 (Hsa)
- Blimp-1: marker via orthology, IEA based on PRDM1 (Hsa)
- bmm (brummer): implicated via orthology, IEA based on PNPLA3 (Hsa)
- bnl: implicated via orthology, IEA based on FGF19 (Hsa)
- brm (brahma): implicated via orthology, IEA based on SMARCA4 (Hsa)
- Bro (Brother): marker via orthology, IEA based on CBFB (Hsa)
- bs: implicated via orthology, IEA based on Srf (Rno)
- bsk (basket): marker via orthology, IEA based on MAPK8 (Hsa)
- btl: marker via orthology, IEA based on FGFR4 (Hsa) | implicated via orthology, IEA based on FGFR1 (Hsa); IEA based on FGFR2 (Hsa)
- bur: marker via orthology, IEA based on Gmps (Rno)
- Bx42: marker via orthology, IEA based on SNW1 (Hsa)
- cact: implicated via orthology, IEA based on NFKBIA (Hsa) | marker via orthology, IEA based on Nfkb1 (Rno)
- CAH16: marker via orthology, IEA based on CA12 (Hsa)
- CAH4: marker via orthology, IEA based on CA12 (Hsa)
- CAH5: marker via orthology, IEA based on CA12 (Hsa)
- CAH6: marker via orthology, IEA based on CA12 (Hsa)
- CAH7: marker via orthology, IEA based on CA12 (Hsa), CA9 (Hsa); IEA based on CA12 (Hsa)
- CAH9: marker via orthology, IEA based on CA12 (Hsa), CA9 (Hsa); IEA based on CA12 (Hsa)
- CalpA: marker via orthology, IEA based on Capn3 (Rno)
- CalpB: marker via orthology, IEA based on Capn3 (Rno)
- Calr: marker via orthology, IEA based on CALR (Hsa) | implicated via orthology, IEA based on CALR (Hsa)
- Cat: implicated via orthology, IEA based on CAT (Hsa)
- CatB: implicated via orthology, IEA based on CAT (Hsa)
- Cbl: marker via orthology, IEA based on CBL (Hsa)
- cd: implicated via orthology, IEA based on MPO (Hsa)
- Cdk1: marker via orthology, IEA based on CDK1 (Hsa)
- Cdk12: marker via orthology, IEA based on CDK12 (Hsa) | implicated via orthology, IEA based on CDK13 (Hsa)
- Cdk4: marker via orthology, IEA based on Cdk4 (Rno)
- Cep164 (centrosomal protein 164): implicated via orthology, IEA based on CEP164 (Hsa)
- CG10086: implicated via orthology, IEA based on Txnip (Mmu)
- CG10211 (uncharacterized protein): implicated via orthology, IEA based on MPO (Hsa)
- CG10226: implicated via orthology, IEA based on Abcb4 (Mmu); IEA based on ABCB1 (Hsa)
- CG10621: marker via orthology, IEA based on BHMT2 (Hsa); IEA based on BHMT (Hsa)
- CG1105: implicated via orthology, IEA based on Txnip (Mmu)
- CG11180: implicated via orthology, IEA based on PINX1 (Hsa)
- CG14073: marker via orthology, IEA based on BCORL1 (Hsa)
- CG14882: implicated via orthology, IEA based on MTRR (Hsa)
- CG1492: marker via orthology, IEA based on GGT1 (Hsa)
- CG17636: marker via orthology, IEA based on GGT1 (Hsa)
- CG18745: implicated via orthology, IEA based on Txnip (Mmu)
- CG18746: implicated via orthology, IEA based on Txnip (Mmu)
- CG18747: implicated via orthology, IEA based on Txnip (Mmu)
- CG18748: implicated via orthology, IEA based on Txnip (Mmu)
- CG2641: implicated via orthology, IEA based on Txnip (Mmu)
- CG2993: implicated via orthology, IEA based on Txnip (Mmu)
- CG30016: marker via orthology, IEA based on TTR (Hsa); IEA based on TTR (Hsa), Ttr (Rno)
- CG32683: marker via orthology, IEA based on Arrb2 (Rno)
- CG3857: marker via orthology, IEA based on SMG9 (Hsa)
- CG4332: implicated via orthology, IEA based on CLPTM1L (Hsa)
- CG43366: marker via orthology, IEA based on SERPINF1 (Hsa)
- CG4757: marker via orthology, IEA based on CES1 (Hsa)
- CG4829 (uncharacterized protein): marker via orthology, IEA based on GGT1 (Hsa)
- CG4849: implicated via orthology, IEA based on EFTUD2 (Hsa)
- CG4887: marker via orthology, IEA based on RBM10 (Hsa)
- CG4896: marker via orthology, IEA based on RBM10 (Hsa)
- CG6686: implicated via orthology, IEA based on Sart1 (Mmu)
- CG7140: marker via orthology, IEA based on G6PD (Hsa); IEA based on G6pd (Rno)
- CG7560: implicated via orthology, IEA based on MTHFR (Hsa)
- CG8112: implicated via orthology, IEA based on SOAT2 (Hsa)
- CG9356: marker via orthology, IEA based on BLZF1 (Hsa)
- cid: marker via orthology, IEA based on CENPA (Hsa)
- clt: marker via orthology, IEA based on CES1 (Hsa)
- cnc: implicated via orthology, IEA based on NFE2L2 (Hsa)
- Cow: implicated via orthology, IEA based on SPOCK1 (Hsa)
- Csk: marker via orthology, IEA based on CSK (Hsa), Csk (Rno)
- CSN5: marker via orthology, IEA based on COPS5 (Hsa)
- ct: marker via orthology, IEA based on CUX1 (Hsa)
- CtsB: implicated via orthology, IEA based on Ctsb (Rno)
- CtsL1 (Cathepsin L1): implicated via orthology, IEA based on Ctsl (Rno)
- CtsL4: implicated via orthology, IEA based on Ctsl (Rno)
- CycD: implicated via orthology, IEA based on CCND2 (Hsa); IEA based on CCND1 (Hsa), CCND2 (Hsa) | marker via orthology, IEA based on CCND2 (Hsa)
- CycE: marker via orthology, IEA based on Ccne1 (Rno)
- CycG (Cyclin G): marker via orthology, IEA based on Ccng1 (Rno); IEA based on CCNG1 (Hsa) | implicated via orthology, IEA based on CCNG1 (Hsa), Ccng1 (Rno)
- Cyp18a1: implicated via orthology, IEA based on CYP2C19 (Hsa)
- Cyp303a1: implicated via orthology, IEA based on CYP2C19 (Hsa); IEA based on CYP2E1 (Hsa)
- Cyp304a1 (Cytochrome P450 304a1): implicated via orthology, IEA based on CYP2C19 (Hsa)
- Cyp305a1: implicated via orthology, IEA based on CYP2C19 (Hsa)
- cysu: implicated via orthology, IEA based on MPO (Hsa)
- Dad: marker via orthology, IEA based on SMAD7 (Hsa)
- dally: marker via orthology, IEA based on GPC3 (Hsa) | implicated via orthology, IEA based on Gpc3 (Rno)
- Dcp-1 (Death caspase-1): marker via orthology, IEA based on Casp3 (Rno)
- Dcr-1 (Dicer-1): implicated via orthology, IEA based on DICER1 (Hsa)
- Ddr: marker via orthology, IEA based on DDR1 (Hsa); IEA based on DDR2 (Hsa)
- Decay (Death executioner caspase related to Apopain/Yama): marker via orthology, IEA based on Casp3 (Rno)
- Diap1: implicated via orthology, IEA based on BIRC3 (Hsa) | marker via orthology, IEA based on BIRC3 (Hsa)
- Diap2: implicated via orthology, IEA based on BIRC3 (Hsa) | marker via orthology, IEA based on BIRC3 (Hsa)
- dlp: marker via orthology, IEA based on GPC1 (Hsa)
- dob: implicated via orthology, IEA based on PNPLA3 (Hsa)
- Drice: marker via orthology, IEA based on Casp3 (Rno)
- Dsor1: marker via orthology, IEA based on MAP2K2 (Hsa); IEA based on Map2k2 (Rno)
- E(z): marker via orthology, IEA based on EZH2 (Hsa) | implicated via orthology, IEA based on EZH2 (Hsa)
- E2f1: implicated via orthology, IEA based on E2F1 (Hsa)
- eag: marker via orthology, IEA based on KCNH1 (Hsa)
- Egfr: marker via orthology, IEA based on EGFR (Hsa), ERBB3 (Hsa) | implicated via orthology, IEA based on ERBB4 (Hsa)
- emb: marker via orthology, IEA based on XPO1 (Hsa) | implicated via orthology, IEA based on Xpo1 (Rno)
- ena: marker via orthology, IEA based on ENAH (Hsa)
- Ercc1: marker via orthology, IEA based on ERCC1 (Hsa)
- Est-P: marker via orthology, IEA based on CES1 (Hsa)
- Fak: implicated via orthology, IEA based on Ptk2 (Rno)
- Fas3: marker via orthology, IEA based on Cadm1 (Rno); IEA based on CADM2 (Hsa)
- FBXO11: marker via orthology, IEA based on FBXO11 (Hsa)
- FER: implicated via orthology, IEA based on FES (Hsa)
- Fer1HCH: marker via orthology, IEA based on Fth1 (Rno)
- Fer3HCH: marker via orthology, IEA based on Fth1 (Rno)
- fkh: implicated via orthology, IEA based on FOXA1 (Hsa) | marker via orthology, IEA based on FOXA1 (Hsa)
- foxo: marker via orthology, IEA based on FOXO1 (Hsa)
- FoxP: marker via orthology, IEA based on FOXP3 (Hsa), Foxp1 (Rno)
- G6P: implicated via orthology, IEA based on G6PC1 (Hsa)
- gb: marker via orthology, IEA based on Slc7a5 (Rno)
- Gcn5: marker via orthology, IEA based on KAT2B (Hsa)
- gig: marker via orthology, IEA based on TSC2 (Hsa), Tsc2 (Rno)
- glo: marker via orthology, IEA based on HNRNPH1 (Hsa)
- Gnmt: implicated via orthology, IEA based on Gnmt (Mmu)
- Gpxl: implicated via orthology, IEA based on GPX3 (Hsa); IEA based on GPX1 (Hsa) | marker via orthology, IEA based on GPX3 (Hsa)
- GstT1: implicated via orthology, IEA based on GSTT1 (Hsa)
- GstT2: implicated via orthology, IEA based on GSTT1 (Hsa)
- GstT3: implicated via orthology, IEA based on GSTT1 (Hsa)
- GstT4: implicated via orthology, IEA based on GSTT1 (Hsa)
- hbn: marker via orthology, IEA based on ALX4 (Hsa), Alx4 (Rno) | implicated via orthology, IEA based on ALX4 (Hsa)
- HDAC1: marker via orthology, IEA based on HDAC2 (Hsa)
- HDAC4: marker via orthology, IEA based on HDAC4 (Hsa)
- Hmgs: marker via orthology, IEA based on HMGCS2 (Hsa)
- Hnf4 (Hepatocyte nuclear factor 4): marker via orthology, IEA based on HNF4A (Hsa), Hnf4a (Rno)
- hop: marker via orthology, IEA based on JAK2 (Hsa), Jak2 (Rno) | implicated via orthology, IEA based on JAK1 (Hsa), Jak2 (Rno)
- Hr96: implicated via orthology, IEA based on VDR (Hsa)
- Hrb87F: marker via orthology, IEA based on HNRNPA1 (Hsa), HNRNPA2B1 (Hsa), Hnrnpa2b1 (Rno)
- Hrb98DE: marker via orthology, IEA based on HNRNPA1 (Hsa), HNRNPA2B1 (Hsa), Hnrnpa2b1 (Rno)
- htl: implicated via orthology, IEA based on FGFR1 (Hsa); IEA based on FGFR2 (Hsa) | marker via orthology, IEA based on FGFR4 (Hsa)
- HtrA2: marker via orthology, IEA based on HTRA1 (Hsa)
- Ing3 (Inhibitor of growth family, member 3): implicated via orthology, IEA based on Ing3 (Rno)
- Ing5: implicated via orthology, IEA based on YNG2 (Sce)
- InR (Insulin-like receptor): implicated via orthology, IEA based on Insr (Rno); IEA based on IGF1R (Hsa) | marker via orthology, IEA based on INSR (Hsa), Insr (Rno)
- Ire1: implicated via orthology, IEA based on ERN1 (Hsa)
- Jhedup: marker via orthology, IEA based on CES1 (Hsa)
- JhI-21: marker via orthology, IEA based on SLC7A5 (Hsa); IEA based on Slc7a5 (Rno) | implicated via orthology, IEA based on SLC7A5 (Hsa)
- Jra: marker via orthology, IEA based on JUND (Hsa)
- kay: marker via orthology, IEA based on FOSL2 (Hsa)
- Kdm3: marker via orthology, IEA based on KDM3A (Hsa)
- Kdm5: marker via orthology, IEA based on KDM5C (Hsa)
- key: marker via orthology, IEA based on IKBKG (Hsa)
- krz: marker via orthology, IEA based on Arrb2 (Rno)
- ldd: marker via orthology, IEA based on Abca1 (Rno)
- Lerp: implicated via orthology, IEA based on IGF2R (Hsa)
- Lis-1: marker via orthology, IEA based on PAFAH1B1 (Hsa)
- LRP1: implicated via orthology, IEA based on LRP1B (Hsa)
- lz: marker via orthology, IEA based on RUNX1 (Hsa)
- Lztr1: implicated via orthology, IEA based on LZTR1 (Hsa)
- Mcm7: marker via orthology, IEA based on MCM7 (Hsa)
- Mcr: marker via orthology, IEA based on A2m (Rno)
- Mdr49: implicated via orthology, IEA based on ABCB1 (Hsa); IEA based on Abcb4 (Mmu)
- Mdr50: implicated via orthology, IEA based on Abcb4 (Mmu); IEA based on ABCB1 (Hsa)
- Mdr65 (Multi drug resistance 65): implicated via orthology, IEA based on ABCB1 (Hsa); IEA based on Abcb4 (Mmu)
- Med: marker via orthology, IEA based on SMAD4 (Hsa), Smad4 (Rno); IEA based on SMAD4 (Hsa)
- mei-P26: marker via orthology, IEA based on PML (Hsa)
- Mer: marker via orthology, IEA based on NF2 (Hsa) | implicated via orthology, IEA based on NF2 (Hsa)
- Mi-2: marker via orthology, IEA based on CHD4 (Hsa); IEA based on CHD5 (Hsa)
- Mkk4: marker via orthology, IEA based on MAP2K4 (Hsa)
- mnd (minidiscs): marker via orthology, IEA based on SLC7A5 (Hsa); IEA based on Slc7a5 (Rno) | implicated via orthology, IEA based on SLC7A5 (Hsa)
- Mo25: marker via orthology, IEA based on CAB39 (Hsa) | implicated via orthology, IEA based on CAB39 (Hsa)
- mor: marker via orthology, IEA based on SMARCC1 (Hsa)
- Mp: implicated via orthology, IEA based on Col18a1 (Rno)
- Mps1: marker via orthology, IEA based on TTK (Hsa)
- MRP: marker via orthology, IEA based on Abcc3 (Rno)
- msn: implicated via orthology, IEA based on MAP4K4 (Hsa)
- mt:CoI: implicated via orthology, IEA based on Mt-co1 (Rno)
- mt:ND5: marker via orthology, IEA based on Mt-nd5 (Rno)
- mTor: marker via orthology, IEA based on MTOR (Hsa)
- Myc: marker via orthology, IEA based on MYC (Hsa); IEA based on Myc (Rno) | implicated via orthology, IEA based on MYC (Hsa), Myc (Mmu), Myc (Rno)
- Myd88: marker via orthology, IEA based on MYD88 (Hsa), Myd88 (Rno) | implicated via orthology, IEA based on MYD88 (Hsa)
- nec: marker via orthology, IEA based on SERPINB5 (Hsa)
- nej: marker via orthology, IEA based on Ep300 (Rno)
- Nep1: marker via orthology, IEA based on Mme (Rno)
- Nep2: marker via orthology, IEA based on Mme (Rno)
- Nep4 (Neprilysin 4): marker via orthology, IEA based on Mme (Rno)
- Nep7: marker via orthology, IEA based on Mme (Rno)
- Nepl13: marker via orthology, IEA based on Mme (Rno)
- Nepl14: marker via orthology, IEA based on Mme (Rno)
- Nepl17: marker via orthology, IEA based on Mme (Rno)
- Nepl18: marker via orthology, IEA based on Mme (Rno)
- Nmdmc: marker via orthology, IEA based on Mthfd2 (Rno)
- Nos: marker via orthology, IEA based on Nos2 (Rno)
- Oatp33Ea: marker via orthology, IEA based on SLCO1B3 (Hsa)
- Oatp58Da: marker via orthology, IEA based on SLCO1B3 (Hsa)
- Oatp58Db: marker via orthology, IEA based on SLCO1B3 (Hsa)
- Oatp58Dc (Organic anion transporting polypeptide 58Dc): marker via orthology, IEA based on SLCO1B3 (Hsa)
- Odc1: implicated via orthology, IEA based on AZIN1 (Hsa)
- Odc2: implicated via orthology, IEA based on AZIN1 (Hsa)
- osa: marker via orthology, IEA based on ARID1A (Hsa) | implicated via orthology, IEA based on ARID1A (Hsa)
- p53: marker via orthology, IEA based on TP73 (Hsa); IEA based on TP73 (Hsa), Tp53 (Rno) | implicated via orthology, IEA based on TP53 (Hsa), tp53 (Dre)
- Pc: implicated via orthology, IEA based on CBX4 (Hsa) | marker via orthology, IEA based on CBX4 (Hsa); IEA based on CBX7 (Hsa)
- PCNA: marker via orthology, IEA based on Pcna (Rno)
- PCNA2 (Proliferating cell nuclear antigen 2): marker via orthology, IEA based on Pcna (Rno)
- Pfas: marker via orthology, IEA based on PFAS (Hsa), Pfas (Rno)
- phtm: implicated via orthology, IEA based on CYP2E1 (Hsa)
- Pi3K21B: marker via orthology, IEA based on Pik3r1 (Rno), Pik3r2 (Rno), Pik3r3 (Rno)
- Pi3K92E: marker via orthology, IEA based on Pik3cb (Rno)
- pix: marker via orthology, IEA based on ABCE1 (Hsa)
- Plod: marker via orthology, IEA based on PLOD3 (Hsa)
- PolG1: implicated via orthology, IEA based on POLG (Hsa), Polg (Rno)
- Pph13: implicated via orthology, IEA based on ALX4 (Hsa) | marker via orthology, IEA based on ALX4 (Hsa), Alx4 (Rno)
- Prat: marker via orthology, IEA based on Ppat (Rno)
- Prat2: marker via orthology, IEA based on Ppat (Rno)
- Psc: implicated via orthology, IEA based on BMI1 (Hsa)
- Psi: marker via orthology, IEA based on FUBP1 (Hsa)
- ptc (patched): marker via orthology, IEA based on PTCH1 (Hsa)
- Pten: marker via orthology, IEA based on PTEN (Hsa), Pten (Rno); IEA based on PTEN (Hsa) | implicated via orthology, IEA based on Pten (Mmu)
- Pvr: marker via orthology, IEA based on CSF1R (Hsa), KDR (Hsa); IEA based on KDR (Hsa) | implicated via orthology, IEA based on KDR (Hsa); IEA based on CSF1R (Hsa), FLT3 (Hsa)
- Pxt: implicated via orthology, IEA based on MPO (Hsa)
- r: marker via orthology, IEA based on Cad (Rno)
- Rac1: marker via orthology, IEA based on RAC1 (Hsa)
- Rac2 (Rac2): marker via orthology, IEA based on RAC1 (Hsa)
- Ranbp21: implicated via orthology, IEA based on XPO5 (Hsa)
- Ras85D: implicated via orthology, IEA based on NRAS (Hsa); IEA based on HRAS (Hsa), Kras (Rno) | marker via orthology, IEA based on HRAS (Hsa), KRAS (Hsa)
- raskol: marker via orthology, IEA based on DAB2IP (Hsa)
- Rbf2: marker via orthology, IEA based on Rb1 (Rno)
- rdx: implicated via orthology, IEA based on SPOP (Hsa)
- regucalcin: marker via orthology, IEA based on Rgn (Rno)
- Rel: implicated via orthology, IEA based on NFKB1 (Hsa)
- RhoGAP92B: marker via orthology, IEA based on ARHGAP44 (Hsa)
- Ric: implicated via orthology, IEA based on RIT1 (Hsa)
- rictor: marker via orthology, IEA based on RICTOR (Hsa)
- rl: marker via orthology, IEA based on MAPK1 (Hsa)
- robl: marker via orthology, IEA based on DYNLRB1 (Hsa), DYNLRB2 (Hsa)
- robl22E: marker via orthology, IEA based on DYNLRB1 (Hsa), DYNLRB2 (Hsa)
- Rrp1: marker via orthology, IEA based on Apex1 (Rno)
- run: marker via orthology, IEA based on RUNX3 (Hsa)
- RunxA: marker via orthology, IEA based on RUNX1 (Hsa), RUNX3 (Hsa)
- RunxB: marker via orthology, IEA based on RUNX1 (Hsa), RUNX3 (Hsa)
- ry: marker via orthology, IEA based on Xdh (Rno)
- RyR: implicated via orthology, IEA based on RYR3 (Hsa)
- SAK (Sak kinase): marker via orthology, IEA based on PLK4 (Hsa)
- Sardh: marker via orthology, IEA based on SARDH (Hsa)
- sav: implicated via orthology, IEA based on Sav1 (Mmu)
- SC35: marker via orthology, IEA based on SRSF2 (Hsa) | implicated via orthology, IEA based on SRSF2 (Hsa)
- schlank: implicated via orthology, IEA based on LAG1 (Sce)
- Ser: marker via orthology, IEA based on JAG1 (Hsa)
- Set: marker via orthology, IEA based on TSPY1 (Hsa)
- SF2: marker via orthology, IEA based on Srsf1 (Rno)
- Sf3b1 (Splicing factor 3b subunit 1): implicated via orthology, IEA based on SF3B1 (Hsa) | marker via orthology, IEA based on SF3B1 (Hsa)
- Shc: marker via orthology, IEA based on Shc1 (Rno)
- sima: implicated via orthology, IEA based on Hif1a (Rno) | marker via orthology, IEA based on HIF1A (Hsa)
- Skp2: marker via orthology, IEA based on Skp2 (Rno)
- sl: implicated via orthology, IEA based on PLCG1 (Hsa)
- slbo: marker via orthology, IEA based on CEBPB (Hsa)
- sm: implicated via orthology, IEA based on HNRNPL (Hsa)
- smal: marker via orthology, IEA based on DDR1 (Hsa); IEA based on DDR2 (Hsa)
- SMC3: implicated via orthology, IEA based on SMC3 (Hsa)
- SmE (Small ribonucleoprotein particle protein SmE): implicated via orthology, IEA based on SNRPE (Hsa)
- smo: implicated via orthology, IEA based on SMO (Hsa)
- Smox: implicated via orthology, IEA based on Smad2 (Rno)
- smp-30: marker via orthology, IEA based on Rgn (Rno)
- Snr1 (Snf5-related 1): marker via orthology, IEA based on SMARCB1 (Hsa)
- so (sine oculis): marker via orthology, IEA based on SIX1 (Hsa)
- Sod2: implicated via orthology, IEA based on SOD2 (Hsa) | marker via orthology, IEA based on SOD2 (Hsa)
- Spn: marker via orthology, IEA based on Ppp1r9a (Rno); IEA based on PPP1R9B (Hsa)
- Spn27A: marker via orthology, IEA based on SERPINB5 (Hsa)
- Spn28Db: marker via orthology, IEA based on SERPINB5 (Hsa)
- Spn31A: marker via orthology, IEA based on SERPINB5 (Hsa)
- Spn43Aa: marker via orthology, IEA based on SERPINB5 (Hsa)
- Spn47C: marker via orthology, IEA based on SERPINB5 (Hsa)
- Spn53F (Serpin 53F): marker via orthology, IEA based on SERPINB5 (Hsa)
- Spn55B: marker via orthology, IEA based on SERPINB5 (Hsa)
- Spn85F: marker via orthology, IEA based on SERPINF1 (Hsa)
- Spn88Ea: marker via orthology, IEA based on SERPINB5 (Hsa)
- Spn88Eb: marker via orthology, IEA based on SERPINB5 (Hsa)
- Spx: marker via orthology, IEA based on SF3B4 (Hsa); IEA based on SF3B4 (Hsa), Sf3b4 (Rno) | implicated via orthology, IEA based on SF3B4 (Hsa)
- sqd (squid): marker via orthology, IEA based on HNRNPD (Hsa), Hnrnpd (Rno) | implicated via orthology, IEA based on HNRNPAB (Hsa)
- Src42A: marker via orthology, IEA based on SRC (Hsa), Src (Rno)
- stai: marker via orthology, IEA based on STMN1 (Hsa)
- Stat92E: marker via orthology, IEA based on STAT5B (Hsa)
- Stim: marker via orthology, IEA based on STIM1 (Hsa)
- Su(var)3-3: marker via orthology, IEA based on KDM1A (Hsa)
- syd: implicated via orthology, IEA based on SPAG9 (Hsa)
- Tehao: marker via orthology, IEA based on TLR4 (Hsa) | implicated via orthology, IEA based on TLR2 (Hsa), TLR4 (Hsa)
- Tet: implicated via orthology, IEA based on TET2 (Hsa) | marker via orthology, IEA based on TET1 (Hsa); IEA based on TET2 (Hsa)
- Tl: implicated via orthology, IEA based on TLR2 (Hsa), TLR4 (Hsa) | marker via orthology, IEA based on TLR4 (Hsa)
- Toll-9: marker via orthology, IEA based on TLR3 (Hsa) | implicated via orthology, IEA based on TLR2 (Hsa)
- trx: implicated via orthology, IEA based on KMT2B (Hsa)
- Ts: implicated via orthology, IEA based on TYMS (Hsa)
- Tudor-SN: implicated via orthology, IEA based on SND1 (Hsa)
- unc-104: marker via orthology, IEA based on KIF1B (Hsa) | implicated via orthology, IEA based on KIF1B (Hsa)
- uri (unconventional prefoldin RPB5 interactor): implicated via orthology, IEA based on URI1 (Hsa)
- Utx: implicated via orthology, IEA based on KDM6A (Hsa)
- Vav: marker via orthology, IEA based on Vav1 (Rno)
- Vhl (von Hippel-Lindau): marker via orthology, IEA based on VHL (Hsa)
- vn: marker via orthology, IEA based on NRG1 (Hsa)
- vtd: implicated via orthology, IEA based on RAD21 (Hsa) | marker via orthology, IEA based on RAD21 (Hsa)
- WDR79: marker via orthology, IEA based on WRAP53 (Hsa)
- Xpd: implicated via orthology, IEA based on ERCC2 (Hsa)
- XRCC1: implicated via orthology, IEA based on XRCC1 (Hsa)
- zfh2: implicated via orthology, IEA based on ZFHX3 (Hsa) | marker via orthology, IEA based on ZFHX3 (Hsa)
- Zw: marker via orthology, IEA based on G6pd (Rno); IEA based on G6PD (Hsa)

Further genes annotated to more specific terms (9):
mh Jheh3 Ggt-1 Jheh2 Pka-C2 CG12069 Jheh1 Idh Pka-C1
